Organism: Homo sapiens
Source: ChEA3 tissue library, other lower GI
Content: genes co-expressed with the factor in samples of this tissue

Co-expressed genes (300):
ARHGDIA, CAPN1, BSG, SLC25A39, CD151, RBM10, CORO1B, GGA1, PPP2R1A, RABL6, CDC37, NR1H2, FBXW5, RALY, AUP1, FKBP8, PIAS4, ADAM15, TMEM129, PLEKHM2, CD99, MED25, RAB11B, PRPF6, ZFTRAF1,
NAPA, CENPB, CFL1, GATD1, ARFGAP2, BCAP31, SART1, PIGQ, SCAMP4, ENKD1, SLC75A1, AP3D1, GNB2, RHOT2, ASCC2, PI4KB, SCAMP2, EIF1, CTDNEP1, GPR108, HGS, UBE2J2, MOB3A, VAMP2, NFIC,
CLASRP, MEN1, SF3B2, PACS2, ARFIP2, DDX41, MAF1, SHARPIN, CLPTM1L, SPPL2B, USF2, GOLGA2, KMT2B, FAM234A, PRKCSH, RANBP3, HSF1, HMG20B, TPI1, HRAS, MED16, P4HTM, RBCK1, LMF2, FASTK,
MYO1C, PTPA, PML, DUS1L, TMEM259, PPP1R37, MAN1B1, FLOT1, INO80E, GAS2L1, E4F1, HDAC10, PITPNM1, PNPLA6, TAFAZZIN, EDF1, SORBS3, TMUB2, PTOV1, GPX4, TCF25, CIRBP, SLC35H1, GIGYF1, WBP2,
SLC12A9, PABPN1, OAZ1, EEF1D, HM13, ARL8A, EML3, PKN1, TECPR1, NUDC, BAG6, SMARCA4, BRD4, MKNK2, PSMC5, YJU2B, EIF3C, ARFGAP1, CRTC1, TELO2, PPIB, MAP2K7, MBD3, PQBP1, CAMTA2,
DDX56, COASY, INTS11, CYBC1, PELP1, ABCB8, ATP6V0C, TJAP1, SAP30BP, PDAP1, YIPF3, CST3, CNPPD1, LZTR1, SRRT, SLC25A6, SPATA20, GSTP1, EIF5A, PTGES2, ANKRD11, PTPN23, RHBDD2, CSNK1E, GPAA1,
IKBKG, ATP5F1D, CSNK1D, CD63, TUFM, GDI1, GHDC, ARHGAP1, BCKDK, RP11-231C14.4, XAB2, FAM50A, ZNF768, CDK11B, LMAN2, VPS28, GUK1, ACTR1A, DPP9, SF3B4, NPEPL1, NACC1, CAPZB, ELAC2, ARF5,
RANGAP1, PPP6R2, COX4I1, NT5C, GNAI2, EMC10, POMGNT1, RPL27A, COQ4, NELFB, PPDPF, HNRNPM, R3HDM4, PPP6R1, CDK16, GNPTG, ARAF, BTBD2, RNF40, RUVBL2, DDX54, ATG9A, CLUH, UBXN6, COPE,
DMWD, PIDD1, ABCF1, SYMPK, STUB1, ADRM1, KDELR1, KLHDC4, ATAD3B, SLC44A2, HSPB1, TCOF1, WDR13, SLC25A11, SSU72, WDR45, PGAP6, RPS28, TMED9, TLE5, KXD1, PPP1CA, PPP2R3B, ZNF598, OTUB1,
DRG2, BRAT1, FZR1, JMJD8, NDUFV1, RHOC, TAGLN2, PRMT1, AKT1S1, PSMC3, SCYL1, RAB8A, RELA, VARS1, NUP62, HNRNPUL1, MFSD12, SPRYD3, MED15, SPHK2, PLOD3, DNAJB12, RNPS1, RAB13, TMEM219,
SCAF1, MCRS1, CTDSP1, DYNLRB1, SMARCC2, NDUFB10, RPL18A, FASTKD4, TBC1D10B, SFSWAP, SH2B1, ATG4B, PYCR3, NME2, RHBDD3, CYB5R3, RNH1, MRI1, GIT1, OGFR, RAB5C, TRABD, SYVN1, NMT1, STRN4,
CNPY3, MRPL38, FHIP2B, MBD6, DDA1, EIF4E2, GTF3C5, ATP6AP1, KDM4B, TIMM44, COPS6, VPS4A, MRPL41, ARF1, GIPC1, TUBB4B, CARHSP1, NOC2L, ZNF385A, DENND6B, IGHMBP2, DDRGK1, STARD3, FAU, RPL36

Transcription factor: FLYWCH1 (FLYWCH-type zinc finger 1)
